# isthmic vestibulocerebellar nucleus

Organism: Mus musculus
Source: Enrichr library Allen Brain Atlas
Set type: genes expressed above or below the brain average in a brain structure
Resource: http://www.brain-map.org/

Up-regulated or higher (301):
Kirrel1, Esrrb, Tbc1d8b, Dbi, C3ORF17, Fhad1, Heatr5a, Tmem102, Nog, Cyth2, Itga9, Mto1, Wwox, S100a13, Atp11a, Ostn, C8ORF82, Slc5a2, Casp6, Ovch2, Asb17, Emx2, Fyttd1, Zik1, Ttc23l,
Aktip, Cdx4, Plekhn1, Pard6a, Unc5cl, Sox9, Itgb1bp2, Ctsz, Casp14, Cdr2l, Ccdc38, Ahcyl2, Guca2b, Odf1, Senp5, Shkbp1, Gdpd1, Pank2, Lrrc1, Hemgn, Fez2, Nipbl, Sh3bgrl, Mre11a, Fancm,
Stk17b, ZNF449, Zfp423, Maoa, Aldh2, C1ORF177, B2m, Neurog3, Slc18a2, Trim72, Fchsd2, Spry4, Serpina9, Pcyt1a, Shisal2b, Galnt12, Metap1, Rnf19a, Msrb3, Cul4b, Ovgp1, Calcb, Bean1, Cd151, Alg14,
Ccr2, Col18a1, Wdr44, Dap, Aspm, CCDC169-SOHLH2, C16ORF78, Hadhb, Aqp1, C16ORF54, Ube2u, Adgrv1, Lrrc27, Vwce, Mafk, Ostf1, Kcnj1, Foxf1, Col8a1, Prdm16, C2ORF82, Cfap65, Lrrc26, Rbp1, Cldn16,
Ttc16, TSSK1B, Dbx1, Tspan12, Ogg1, Stbd1, Mrpl10, Dbh, Lrat, F5, Hcfc1r1, Trex2, Six6, Gng4, Ing3, Ikbip, Chpf, Als2, Tmprss15, Ddx49, F13a1, Rlim, Tnks, Elovl7, Rpgrip1l,
Dmxl1, Hspbap1, Moxd1, Slc24a5, Pikfyve, Cdv3, Mmp28, S100a1, Sall4, Lyz1, Fgd1, Hccs, Pon2, Cacybp, Dnase1, Plin3, Hibch, P2ry13, Insc, Lats1, Timp4, Cpt1a, Egflam, Esrrg, Gsdme,
Acy3, Ccdc42, Mael, Ccdc61, Zbtb42, Pygl, Klk14, Nod1, Sem1, Dipk1c, Tph1, Cbfb, Satl1, Wdr59, Gnpnat1, Lrrc3c, Rgn, Mpeg1, Gsdmd, GZMH, Slc37a4, Cc2d1b, Edn1, Rab33b, Il12a,
SLFN12L, Parvb, Dock11, Eda2r, Pth, Rbpms, Slc29a2, KIAA0430, Rwdd4a, Pabir2, Vgll1, Pyroxd2, Phex, Nr1h2, Shcbp1, Ddc, LOC101928991, Coxfa4l2, Ptpn13, Dnajc3, Folr1, Ndufc1, Fut9, Sytl1, Wdfy2,
Tmem86b, Acadl, Ocel1, Wls, Arhgap5, C6ORF201, Ccdc14, Ngfr, Rp1, Cldn2, Id3, Tmem72, Lpcat2, Cfl2, CLCA4, Amigo3, Clic3, Myo6, Clpb, Igsf5, Ctsc, Ccdc34, Ltbp1, Pcp2, Rassf6,
Trim36, Qrsl1, Cygb, Rpain, Dcaf15, Ppp3cc, Il7r, Pom121l2, Pcyox1l, Naalad2, Lsm5, Higd1b, Rac3, Nsl1, Dcun1d1, Cyp26b1, Rgs13, Scrib, Adipor1, Rpa2, Pcolce2, Gip, Pjvk, C7ORF55, Stk24,
Klk10, Sostdc1, Hnf4g, Hoxb13, Btnl9, Lman1, Prdx1, Rbm3, Mnx1, Myct1, Tbc1d9, Spaca3, Pgpep1l, Chrng, Tmem106a, Lpp, C5ORF63, Pcbd1, Slc31a1, Ptov1, Has1, Txlng, Slc6a2, Trim14, Smad6,
Zfp30, Fzd4, Spata4, Galr2, C1ORF158, Scgb3a1, Fbxo5, Mrpl22, Pbxip1, Itgax, Nlrc3, Igsf6, Lypd4, Kl, Btbd2, Il15ra, Smad9, Cyb5rl, Sumo3, Alg10, Dcaf10, Naglu, Krt28, Mrgprd, Zup1,
Scml4

Down-regulated or lower (300):
Nudt16, Chst9, Six3, Farp2, Med27, Cimap1a, Ly6g5c, Trib3, Fbp2, Syt5, Med6, Tfap2e, Tnrc6b, Clspn, Ilf2, Nlrx1, Nadsyn1, Lrrc40, Cdc42ep2, Ca8, Npy, Snrnp70, Sspn, Mrps31, Slc33a2,
Nectin2, Mb, Cdh23, Mbl2, Crabp1, Tgfb1, Ifi35, Llgl2, Alppl2, Rmnd1, Tmem119, Il4, C21ORF59, Sgip1, Mthfr, Nt5c, Trpm6, Sf3a1, Nemp1, Fhl5, Dctpp1, Eif3m, Vps11, Arhgap19, Atp11b,
Nck2, Kcnj2, Eddm3b, Cd320, Pgm2, Amacr, Itga11, Zfpl1, CYP21A2, Tcea1, Gfpt2, Lsm6, Mkln1, Gsto2, Plek2, C1QTNF9B, Ifnar1, Asb6, Mybpc2, Cldn6, Arpp21, Pcdh1, Cd163, Mid1, Uhrf1,
Pard6b, Acvr2b, Tmem185b, Epcam, Foxl1, Aadat, Fblim1, Asxl3, Uqcrc1, P3h3, Arid3b, Sltm, Sla2, Cxcl13, Gbp7, Svbp, Slc49a4, Cdk1, Gjb2, Aspn, Exosc7, Tspan10, Mgat1, Cbx7, Slc24a1,
Rad51ap1, Enox1, Gabra5, Med7, Ada, ZNF623, Cdc42ep5, Fjx1, Taar6, Avpr1a, Ddhd1, Nnmt, Bdnf, Xpo1, Shmt1, Dclre1b, Arr3, Lrrc45, Noc2l, Slc25a38, Il18bp, Gpr142, Adcy4, Mpo, Scgb3a2,
Smyd1, Anxa13, Polr3f, Asb2, Mtif2, Peli3, Serpinb11, Trpv1, Ntsr2, Erp29, Cst11, Gbx1, Kifap3, Pth2r, Fmo1, Plac1, Tmem89, Dhfr, Zdhhc5, Eps8l2, Kansl1, Susd5, Rmnd5b, Arf3, Adam21,
Rnpc3, Bcl2l2, Cinp, Baz1b, Pkp4, Tent5d, Mettl22, Chac2, Rcc1l, Sfxn2, Slc44a3, Npy1r, Nxph2, C11ORF94, Uqcrq, Ifit1bl2, Dera, Itm2b, Napepld, Ulbp1, Smpd4, Lctl, Col22a1, Stom, Rxfp3,
Naa16, Pdia3, Gnat2, Cd38, Ascl2, Slc47a1, Frat1, Zfp786, Zbtb8b, Ccnb1, Atp5pb, Tmem245, Smc4, ZNF7, Fah, Htr1a, Or8d4, Lmo1, OR8H1, Prkar2b, Krt7, Ap3b1, Izumo1r, Washc1, Ppp2ca,
Cdca7, Rnase13, C6ORF211, C11ORF24, Txnrd2, Zfp42, Espl1, Ube2g2, Cd300lb, Parp9, Il34, Reep3, Cav3, Hal, Surf6, Angpt2, Ercc8, Irf7, Lancl2, Cd86, C1d, Ankmy2, Mansc1, Rtn4rl1, Nt5c2,
Eif4enif1, Cnot10, Gtf3c5, TTC30A, SLC22A24, Gnpat, Bspry, Prdm9, Zcchc9, Peli1, Mgst1, Rnf2, Sema4d, Ciao3, Marcksl1, Slc26a5, Srpx2, Bet1, Fos, Gabrb3, Lpar5, Ptprt, Kdm4b, Ssr3, Rlbp1,
Rnft2, Vip, Hacd4, C11ORF57, Rnf144b, Gabrb1, Mapk1, Adamts20, Aimp2, Rab27a, Dnase1l3, Abi1, Asb15, Cmas, Kcnb1, Sec63, Igsf8, Reg3g, Or13a1, Rorb, Fcer2a, Plpp2, Lipc, Bnip2, Cwc15,
Ucma, Slc2a9, Rad54l, Gsg1, Cdc14b, Cd5, Prss50, Zscan20, Cpne5, Mogat2, Smtn, Ccl24, Tlr9, Aknad1, Senp3, Twf2, Rassf1, Cd300e, Plscr1, Dpt, Snrpd2, Bnc1, Fermt1, Efhd1, Myoz1
